Gene list: ZBTB33 (part 2 of 3)
Species: Homo sapiens
Database: Harmonizome dataset ENCODE Transcription Factor Targets
Description: zinc finger and BTB domain containing 33. This gene encodes a transcriptional regulator with bimodal DNA-binding specificity, which binds to methylated CGCG and also to the non-methylated consensus KAISO-binding site TCCTGCNA. The protein contains an N-terminal POZ/BTB domain and 3 C-terminal zinc finger motifs. It recruits the N-CoR repressor complex to promote histone deacetylation and the formation of repressive chromatin structures in target gene promoters. It may contribute to the repression of target genes of the Wnt signaling pathway, and may also activate transcription of a subset of target genes by the recruitment of catenin delta-2 (CTNND2). Its interaction with catenin delta-1 (CTNND1) inhibits binding to both methylated and non-methylated DNA. It also interacts directly with the nuclear import receptor Importin-α2 (also known as karyopherin alpha2 or RAG cohort 1), which may mediate nuclear import of this protein. Alternatively spliced transcript variants encoding the same protein have been identified.[provided by RefSeq, May 2010] (NCBI Entrez Gene Database, 10009)
Link: http://www.ncbi.nlm.nih.gov/gene/10009
Set type: transcription factor
Association: target gene-transcription factor associations by binding of transcription factor near transcription start site of gene
Measurement: transcription factor DNA-binding by ChIP-seq

Genes, continued:
HIPK2, HIRA, HIRIP3, HIVEP2, HJURP, HK1, HLA-DRB5, HLA-E, HM13, HMBOX1, HMCES, HMG20A, HMGA1, HMGA2, HMGB3, HMGCS1, HMGN1, HMGN2, HMGN4, HMGN5, HMGXB3, HMMR, HMOX2, HNF1B, HNRNPA0,
HNRNPA1, HNRNPA1L2, HNRNPA1P10, HNRNPA2B1, HNRNPA3, HNRNPA3P1, HNRNPAB, HNRNPC, HNRNPD, HNRNPDL, HNRNPF, HNRNPH1, HNRNPH2, HNRNPH3, HNRNPK, HNRNPL, HNRNPLL, HNRNPM, HNRNPR, HNRNPU, HNRNPUL1, HNRNPUL2, HNRNPUL2-BSCL2, HOMER1, HOOK1,
HOOK2, HORMAD1, HOXA5, HOXB6, HOXB7, HOXB9, HOXD8, HP, HPCAL1, HPD, HPDL, HPR, HPS4, HPS5, HPS6, HRAS, HRCT1, HRH1, HROB, HS1BP3, HS3ST1, HS6ST1, HSBP1, HSD11B1L, HSD17B14,
HSD3B7, HSF2BP, HSP90AA4P, HSP90AB1, HSP90AB3P, HSP90B1, HSPA13, HSPA14, HSPA1L, HSPA2, HSPA4, HSPA4L, HSPA5, HSPA8, HSPA9, HSPB1, HSPB6, HSPB9, HSPBAP1, HSPBP1, HSPD1, HSPE1, HSPE1-MOB4, HSPH1, HTRA2,
HTT, HTT-AS, HUS1, HUWE1, HYAL3, HYCC2, HYPK, IARS1, IBA57, ICE1, ICE2, ICMT, ID1, ID2, ID3, IDE, IDH2, IDH3B, IDH3G, IDI1, IDS, IER2, IER3, IER3IP1, IER5,
IER5L, IFI30, IFIT3, IFITM1, IFITM2, IFITM3, IFNA17, IFNA21, IFRD2, IFT140, IFT20, IFT25, IFT27, IFT38, IFT46, IFT56, IFT70A, IFT74, IFT80, IFTAP, IGBP1, IGF2BP1, IGF2BP3, IGF2R, IGFBP3,
IGFBP4, IGHMBP2, IK, IKBKG, IKZF5, IL11, IL27, IL3RA, IL4I1, ILF2, ILF3, ILK, IMMT, IMP3, IMP4, IMPDH2, INAFM1, INCENP, INF2, ING3, ING4, ING5, INKA2, INO80, INO80B,
INO80B-WBP1, INO80C, INO80E, INPP5K, INSL4, INSRR, INTS1, INTS10, INTS12, INTS13, INTS14, INTS15, INTS2, INTS4, INTS4P1, INTS4P2, INTS5, INTS6, INTS7, INTS9, INVS, IPMK, IPO13, IPO4, IPO7,
IPO9, IPPK, IQCH, IQSEC3, IRAK4, IREB2, IRF2BP1, IRF2BP2, IRF2BPL, IRF7, IRF9, IRGQ, ISCU, ISG20, ISG20L2, IST1, ISY1, ISY1-RAB43, ITFG2, ITGA2, ITGA3, ITGA6, ITGAV, ITGB1, ITGB1BP1,
ITGB1BP2, ITGB3BP, ITGB5, ITPKC, ITSN1, IVL, IVNS1ABP, IZUMO4, JADE1, JADE2, JAG1, JAK2, JKAMP, JMJD1C, JMJD4, JMJD6, JMJD8, JOSD1, JOSD2, JPT1, JPX, JRK, JUN, JUNB, JUP,
KANSL2, KANSL3, KARS1, KASH5, KAT2A, KAT5, KAT6A, KAT6B, KAT7, KATNA1, KATNBL1, KAZALD1, KBTBD13, KBTBD4, KBTBD6, KBTBD7, KCNAB3, KCNH1, KCNK1, KCTD10, KCTD11, KCTD15, KCTD2, KCTD20, KCTD3,
KCTD5, KDF1, KDM1A, KDM2A, KDM3A, KDM3B, KDM4B, KDM4C, KDM4D, KDM5A, KDM5C, KDM6A, KDM7A, KDSR, KEAP1, KHDC1, KHDC4, KHK, KHSRP, KIAA0232, KIAA0586, KIAA0753, KIAA0825, KIAA1143, KIAA1191,
KIAA1586, KICS2, KIF15, KIF18B, KIF1B, KIF20A, KIF20B, KIF21A, KIF22, KIF23, KIF24, KIF27, KIF9, KIFBP, KIFC2, KIFC3, KIN, KIR2DL1, KIR2DL3, KIR3DL2, KISS1R, KITLG, KLC2, KLC4, KLF10,
KLF16, KLF5, KLF7, KLHDC10, KLHDC3, KLHL11, KLHL12, KLHL18, KLHL20, KLHL24, KLHL27, KLHL28, KLHL4, KLHL8, KLK8, KLLN, KMT2C, KMT2D, KMT2E, KMT5B, KMT5C, KNL1, KNTC1, KPNA2, KPNA6,
KPNB1, KPTN, KRAS, KRIT1, KRR1, KRT18, KRT19, KRT7, KRT8, KRT80, KRTCAP2, KSR2, KYAT1, L3HYPDH, LACC1, LACTB2, LAG3, LAGE3, LAMA5, LAMB1, LAMP1, LAMTOR2, LAMTOR5, LANCL1, LANCL2,
LAPTM4A, LARP1B, LARP4, LARP7, LARS1, LAS1L, LASP1, LDAH, LDHA, LDHB, LEFTY1, LEFTY2, LEMD3, LENG1, LENG8, LENG9, LEO1, LEPROTL1, LETM1, LGALS8-AS1, LIAS, LIG1, LIG4, LIMA1, LIMK2,
LIN37, LIN7C, LINC00111, LINC00115, LINC00161, LINC00229, LINC00235, LINC00240, LINC00273, LINC00304, LINC00324, LINC00467, LINC00473, LINC00474, LINC00520, LINC00862, LINC01194, LINC01465, LINC01547, LINC01630, LINC01816, LINC02860, LINC02872, LINC02875, LINC02878,
LINC03040, LINC03042, LINGO1, LINS1, LIPT1, LLGL2, LLPH, LMAN2, LMBRD1, LMBRD2, LMNA, LMNB1, LMNTD1, LMO7, LMTK2, LNP1, LNPEP, LOC100093631, LOC100128164, LOC100129361, LOC100130093, LOC100130417, LOC100130451, LOC100130880, LOC100130950,
LOC100130987, LOC100131564, LOC100131655, LOC100131691, LOC100132062, LOC100132215, LOC100132287, LOC100132352, LOC100132356, LOC100132741, LOC100133091, LOC100133315, LOC100133331, LOC100133920, LOC100134868, LOC100190986, LOC100240735, LOC100268168, LOC100270746, LOC100272216, LOC100272217, LOC100286922, LOC100287015, LOC100287042, LOC100287944,
LOC100288069, LOC100288181, LOC100288748, LOC100288778, LOC100288842, LOC100289230, LOC100289361, LOC100289495, LOC100289511, LOC100289561, LOC100294362, LOC100335030, LOC100379224, LOC100499194, LOC100499484, LOC100499489, LOC100505549, LOC100505782, LOC100505795, LOC100506083, LOC100506469, LOC100506713, LOC100506990, LOC100507194, LOC100507217,
LOC100507250, LOC100507373, LOC100507462, LOC100507501, LOC100507634, LOC100630918, LOC100630923, LOC113230, LOC143666, LOC145783, LOC145837, LOC148413, LOC152225, LOC153684, LOC154761, LOC220729, LOC283922, LOC284023, LOC284080, LOC285074, LOC286190, LOC344967, LOC389906, LOC399815, LOC439994,
LOC440028, LOC440434, LOC440600, LOC440910, LOC441454, LOC541473, LOC606724, LOC613037, LOC642236, LOC642361, LOC642846, LOC643201, LOC643770, LOC644656, LOC644936, LOC644961, LOC645166, LOC645513, LOC645752, LOC646862, LOC648691, LOC648987, LOC652276, LOC653486, LOC653653,
LOC654342, LOC727710, LOC728613, LOC728743, LOC728752, LOC729603, LOC729737, LOC730101, LOC81691, LOC93622, LOH12CR2, LONP1, LONP2, LPXN, LRATD2, LRCH3, LRCH4, LRP10, LRP12, LRP6, LRPAP1, LRPPRC, LRR1, LRRC1, LRRC14,
LRRC24, LRRC27, LRRC28, LRRC37A3, LRRC40, LRRC42, LRRC45, LRRC46, LRRC47, LRRC49, LRRC56, LRRC58, LRRC59, LRRC8A, LRRK1, LRSAM1, LRTOMT, LRWD1, LSG1, LSM1, LSM10, LSM14A, LSM14B, LSM3, LSM4,
LSM5, LSM6, LSR, LTA4H, LTAP1, LTO1, LTV1, LUC7L, LUC7L2, LUC7L3, LY6K, LY86, LYL1, LYPLA2, LYPLAL1, LYRM2, LYRM7, LYSMD1, LZIC, LZTFL1, MAB21L4, MAD1L1, MAD2L1, MAD2L1BP, MAF1,
MAFF, MAFG, MAFG-AS1, MAGEA12, MAGEA2, MAGEA3, MAGEA6, MAGEH1, MAGOHB, MAIP1, MAK16, MALAT1, MAML1, MAMSTR, MAN1B1, MAN2B1, MAN2C1, MAP10, MAP1LC3B, MAP2K1, MAP2K2, MAP2K3, MAP2K5, MAP2K7, MAP3K11,
MAP3K12, MAP3K20, MAP3K3, MAP3K4, MAP3K5, MAP3K7, MAP4K1, MAPK11, MAPK14, MAPK1IP1L, MAPK7, MAPK8IP3, MAPKAPK2, MAPKAPK5, MAPKAPK5-AS1, MAPKBP1, MAPT, MARCHF4, MARCHF5, MARCHF7, MARCHF8, MARCHF9, MARCKS, MARS1, MARVELD2,
MASTL, MAT2A, MATCAP2, MAU2, MAZ, MBD1, MBD3, MBD3L2, MBD3L3, MBD3L4, MBD3L5, MBD5, MBLAC1, MBLAC2, MBNL1, MBTD1, MBTPS1, MBTPS2, MC1R, MCC, MCCC1, MCCC2, MCEE, MCL1, MCM3AP,
MCM4, MCM7, MCM8, MCMBP, MCMDC2, MCOLN1, MCPH1, MCRIP1, MCRS1, MCTS1, MCUR1, MDC1, MDH1, MDH1B, MDH2, MDM2, MDM4, MDP1, MEA1, MEAK7, MED1, MED11, MED15, MED16, MED17,
MED18, MED19, MED22, MED23, MED25, MED29, MED4, MEGF8, MEIG1, MELK, MELTF, MEMO1, MEPCE, MET, METAP1D, METAP2, METTL1, METTL15, METTL16, METTL17, METTL18, METTL21A, METTL23, METTL25, METTL25B,
METTL26, METTL2A, METTL2B, METTL3, METTL5, METTL8, METTL9, MFAP1, MFAP3, MFAP4, MFSD1, MFSD11, MFSD8, MGAT1, MGAT2, MGC72080, MGME1, MGST3, MICAL2, MICOS10, MICOS10-NBL1, MICOS13, MICU2, MICU3, MID1IP1,
MIDN, MIF, MIF4GD, MIMS1, MINDY2, MINK1, MIR1229, MIR1244-1, MIR1244-2, MIR1244-3, MIR126, MIR1282, MIR1292, MIR1324, MIR141, MIR142, MIR150, MIR153-1, MIR1538, MIR1539, MIR155, MIR181A2HG, MIR1908, MIR191, MIR1914,
MIR1915, MIR1915HG, MIR1973, MIR200C, MIR21, MIR22, MIR22HG, MIR3064, MIR3143, MIR3153, MIR3175, MIR3176, MIR3178, MIR3179-1, MIR3179-2, MIR3179-3, MIR3180-1, MIR3180-2, MIR3180-3, MIR3180-4, MIR3180-5, MIR3184, MIR3187, MIR3189, MIR3190,
MIR3191, MIR3193, MIR320A, MIR324, MIR33B, MIR340, MIR3648-1, MIR3651, MIR3652, MIR3654, MIR3655, MIR3656, MIR3667HG, MIR3675, MIR3678, MIR3687-1, MIR3689A, MIR3689B, MIR3689D2, MIR3689E, MIR3689F, MIR378D2, MIR3912, MIR3918, MIR3936,
MIR3939, MIR3940, MIR3944, MIR423, MIR425, MIR4258, MIR4280, MIR4321, MIR4426, MIR4461, MIR4470, MIR4472-2, MIR4479, MIR4482, MIR4485, MIR4492, MIR4505, MIR4509-1, MIR4509-2, MIR4509-3, MIR450A1, MIR450A2, MIR4515, MIR4516, MIR4519,
MIR4521, MIR4522, MIR4523, MIR4530, MIR4536-1, MIR4638, MIR4647, MIR4651, MIR4653, MIR4666A, MIR4669, MIR4727, MIR4734, MIR4737, MIR4738, MIR4741, MIR4749, MIR4754, MIR4756, MIR4763, MIR4781, MIR5047, MIR542, MIR554, MIR611,
MIR636, MIR638, MIR647, MIR658, MIR659, MIR663A, MIR663B, MIR760, MIR762, MIR766, MIR802, MIR92B, MIR933, MIR939, MIR99B, MIRLET7B, MIRLET7I, MIS12, MIS18A, MIS18BP1, MISP, MITD1, MIX23, MKKS, MKNK2,
MKRN1, MKRN2, MLEC, MLH1, MLLT10, MLLT11, MLLT6, MLST8, MLX, MMAB, MMACHC, MMP14, MMP15, MMP23A, MMP23B, MMS22L, MNAT1, MNMIP1, MNT, MOB1A, MOB1B, MOB3A, MOB4, MOCS3, MOGS,
MORC1, MORC2-AS1, MORF4L1, MORF4L2, MOV10, MOV10L1, MPC2, MPDU1, MPHOSPH10, MPHOSPH6, MPI, MPLKIP, MPP4, MPV17, MRE11, MRFAP1, MRFAP1L1, MRI1, MRM1, MRM2, MRM3, MRNIP, MROH6, MRPL1, MRPL10,
MRPL11, MRPL12, MRPL13, MRPL15, MRPL16, MRPL17, MRPL19, MRPL2, MRPL20, MRPL21, MRPL22, MRPL23, MRPL24, MRPL27, MRPL28, MRPL3, MRPL30, MRPL33, MRPL34, MRPL35, MRPL36, MRPL38, MRPL39, MRPL4, MRPL40,
MRPL43, MRPL44, MRPL45, MRPL45P2, MRPL46, MRPL48, MRPL49, MRPL50, MRPL51, MRPL52, MRPL53, MRPL57, MRPL58, MRPL9, MRPS11, MRPS12, MRPS14, MRPS15, MRPS16, MRPS18C, MRPS2, MRPS21, MRPS22, MRPS23, MRPS25,
MRPS26, MRPS28, MRPS31, MRPS33, MRPS34, MRPS35, MRPS5, MRPS7, MRPS9, MRTFA, MRTFB, MRTO4, MSH4, MSH6, MSL1, MSL2, MSRA, MST1, MST1L, MST1P2, MSTO1, MSTO2P, MSX1, MT1E, MT1X,
MT2A, MTA2, MTAP, MTBP, MTCH2, MTDH, MTERF1, MTERF3, MTERF4, MTF2, MTFP1, MTFR1L, MTFR2, MTG1, MTG2, MTHFD1, MTHFD1L, MTHFD2, MTHFD2L, MTHFR, MTIF2, MTIF3, MTMR10, MTMR14, MTMR4,
MTMR6, MTMR8, MTMR9, MTNAP1, MTOR, MTPAP, MTR, MTREX, MTRF1, MTRF1L, MTRFR, MTRNR2L1, MTRNR2L10, MTRNR2L2, MTRNR2L3, MTRNR2L4, MTRNR2L6, MTRNR2L7, MTRNR2L8, MTRR, MUC1, MUS81, MUTYH, MVK, MXD1,
MXI1, MXRA7, MYADM, MYBBP1A, MYBL1, MYC, MYEF2, MYG1, MYH10, MYH7B, MYH9, MYL12B, MYL6, MYL6B, MYLIP, MYNN, MYO15B, MYO19, MYO6, MYO9A, MYOF, MYSM1, MZF1, N4BP2, N4BP3,
NAA16, NAA20, NAA35, NAA38, NAA50, NAA60, NAA80, NAB2, NACA, NACA2, NACC1, NADK2, NAF1, NAGK, NAGLU, NAGPA, NAIF1, NAMPT, NANP, NANS, NAP1L1, NAP1L4, NAPA, NAPEPLD, NAPG,
NAPRT, NARS1, NASP, NAT10, NAT14, NAT9, NBAS, NBN, NBPF1, NBPF10, NBPF11, NBPF14, NBPF15, NBPF4, NBPF7P, NBPF9, NBR1, NCAM1, NCAPD2, NCAPG, NCAPG2, NCBP1, NCBP2, NCBP3, NCEH1,
NCF1, NCF1B, NCF1C, NCK1, NCOA2, NCOA4, NCOA5, NCOA7, NCOR1, NCR3LG1, NCS1, NCSTN, NDC1, NDEL1, NDRG1, NDST2, NDUFA1, NDUFA10, NDUFA11, NDUFA12, NDUFA13, NDUFA2, NDUFA3, NDUFA7, NDUFA9,
NDUFAB1, NDUFAF1, NDUFAF3, NDUFAF5, NDUFAF6, NDUFAF7, NDUFAF8, NDUFB1, NDUFB10, NDUFB11, NDUFB3, NDUFB4, NDUFB6, NDUFB7, NDUFB8, NDUFB9, NDUFC2, NDUFC2-KCTD14, NDUFS1, NDUFS3, NDUFS4, NDUFS6, NDUFS7, NDUFV1, NDUFV2,
NEAT1, NECAP1, NECAP2, NEFH, NEIL3, NEK8, NEK9, NELFB, NEMF, NEMP2, NES, NEURL2, NEURL4, NFAT5, NFATC2IP, NFATC3, NFE2L1, NFE2L2, NFKBIA, NFKBIB, NFKBID, NFKBIL1, NFS1, NFX1, NFXL1,
NFYA, NFYB, NFYC, NGDN, NGRN, NHLRC2, NHP2, NIBAN2, NIBAN3, NICN1, NIF3L1, NIFK, NINJ1, NIP7, NIPAL1, NIPAL3, NKAP, NKAPP1, NKIRAS1, NKIRAS2, NKRF, NKTR, NLE1, NLK, NLRP6,
NLRX1, NMB, NMD3, NME1, NME1-NME2, NME3, NME6, NMNAT1, NMRAL1, NMT1, NMU, NNMT, NOA1, NOB1, NOC3L, NOC4L, NOCT, NOD1, NOL10, NOL11, NOL12, NOL7, NOL8, NOL9, NOLC1,
NOM1, NOMO1, NOMO2, NOMO3, NONO, NOP14, NOP16, NOP2, NOP53, NOP56, NOP58, NOSIP, NOTCH2, NOTCH2NLA, NOXA1, NOXO1, NPAS4, NPAT, NPEPPS, NPHP1, NPIPB3, NPLOC4, NPM1, NPM3, NPR3,
NPRL3, NPTN, NPW, NPY4R, NQO1, NQO2, NR1D1, NR1D2, NR1H2, NR1H3, NR2C1, NR2C2, NR2F1, NR4A2, NR6A1, NRAS, NRBF2, NRBP1, NRF1, NRP1, NSA2, NSDHL, NSF, NSFL1C, NSL1,
NSMCE2, NSMCE4A, NSRP1, NSUN2, NSUN3, NSUN4, NSUN5, NSUN5P1, NSUN5P2, NSUN7, NT5C, NT5C2, NT5C3A, NT5DC2, NT5M, NTAQ1, NTHL1, NTMT1, NUAK1, NUBP2, NUCB1, NUCKS1, NUCLEOLIN, NUDCD1, NUDCD2,
NUDCD3, NUDT1, NUDT13, NUDT15, NUDT16L1, NUDT19, NUDT2, NUDT5, NUDT6, NUDT9, NUF2, NUFIP1, NUFIP2, NUMA1, NUMB, NUMBL, NUP107, NUP133, NUP153, NUP155, NUP205, NUP214, NUP35, NUP37, NUP42,
NUP43, NUP50, NUP54, NUP62, NUP85, NUP88, NUP93, NUP98, NUS1, NUSAP1, NUTF2, NUTM2A, NUTM2D, NVL, NXF1, NXT1, NXT2, OARD1, OAZ1, OAZ3, OBI1, OCEL1, OCIAD1, ODAD1, ODAD4,
ODC1, ODR4, OFD1, OGA, OGFOD2, OGFOD3, OGT, OIP5, OIP5-AS1, OLA1, OLMALINC, OMA1, OPA1, OPA3, OPLAH, OR11H2, OR2A20P, OR2A4, OR2A7, OR2A9P, OR2T2, OR2T27, OR2T35, OR4F16, OR4F21,
OR4F29, OR4F3, OR4F6, OR51B5, OR8B8, ORAI1, ORAI3, ORC4, ORC5, ORC6, ORM1, ORM2, ORMDL1, ORMDL2, ORMDL3, OSBP, OSBPL11, OSBPL3, OSBPL5, OSBPL6, OSBPL8, OSCAR, OSER1, OSGEP, OSGEPL1,
OSGIN1, OSGIN2, OSMR, OST4, OSTM1, OTOAP1, OTUD5, OTUD7B, OTULIN, OTX1, OVCA2, OXCT2, OXLD1, OXNAD1, OXSR1, P2RX4, P2RY11, P3H4, P4HA1, P4HB, PA2G4, PA2G4P4, PABIR1, PABPC1, PABPC3,
PABPC4, PABPN1, PACRGL, PACS2, PACSIN2, PAF1, PAFAH1B1, PAFAH1B2, PAFAH1B3, PAFAH2, PAGR1, PAICS, PAIP1, PAIP2, PAK1IP1, PALB2, PALD1, PALS1, PAM, PAN2, PAN3, PAN3-AS1, PANK2, PANK3, PAQR3,
PARD6A, PARD6B, PARG, PARK7, PARL, PARN, PARP1, PARP2, PARP4, PARP6, PARP8, PARPBP, PAXBP1, PBK, PBLD, PBRM1, PCBD1, PCBD2, PCBP1, PCBP1-AS1, PCBP2, PCDH9, PCED1A, PCF11, PCGF1,
PCGF2, PCGF6, PCID2, PCIF1, PCM1, PCMTD1, PCNA-AS1, PCNP, PCNT, PCNX3, PCNX4, PCYT1A, PDAP1, PDCD1LG2, PDCD2L, PDCD5, PDCD6, PDCD6IP, PDCD7, PDCL, PDCL3, PDE12, PDE4A, PDE6D, PDE8A,
PDF, PDIA3, PDIA3P1, PDIA5, PDIK1L, PDK1, PDLIM7, PDP1, PDPR, PDRG1, PDS5A, PDSS2, PDXDC1, PDXDC2P-NPIPB14P, PEAK1, PEAK3, PEBP1, PELP1, PEMT, PEPD, PER2, PEX1, PEX11B, PEX12, PEX13,
PEX14, PEX16, PEX19, PEX2, PEX26, PEX3, PEX39, PEX7, PFDN4, PFDN5, PFKFB2, PFKFB3, PFKM, PFN1, PFN1P2, PFN3, PGAM2, PGAM4, PGAM5, PGAP2, PGBD2, PGBD4, PGF, PGGT1B, PGLS,
PGS1, PHAF1, PHAX, PHB1, PHB2, PHF1, PHF12, PHF13, PHF14, PHF19, PHF20, PHF20L1, PHF21A, PHF23, PHF5A, PHF6, PHF8, PHLDA1, PHLDA2, PHPT1, PHRF1, PHTF2, PI4KA, PI4KAP1, PI4KAP2,
PIAS4, PIBF1, PICALM, PIERCE1, PIGA, PIGB, PIGC, PIGL, PIGM, PIGN, PIGO, PIGP, PIGQ, PIGU, PIGW, PIGY, PIH1D1, PIK3CA, PIK3R2, PIKFYVE, PILRB, PIM1, PIN4, PIP4K2B, PIP4P1,
PIP5K1A, PIP5KL1, PITPNA, PITPNC1, PITPNM1, PIWIL2, PJVK, PKD1, PKD1P1, PKIG, PKM, PKMYT1, PKN2, PKNOX1, PKP4, PLA2G12A, PLA2G2E, PLAA, PLCD3, PLCXD1, PLD2, PLD3, PLD6, PLEC, PLEK2,
PLEKHA1, PLEKHA7, PLEKHA8, PLEKHF2, PLEKHG2, PLEKHH3, PLEKHJ1, PLEKHM1P1, PLEKHM3, PLGLA, PLGRKT, PLK2, PLK3, PLOD2, PLOD3, PLPP6, PLS1, PLSCR1, PLTP, PMAIP1, PMF1, PMF1-BGLAP, PMM2, PMS1, PMS2P1,
PMS2P2, PMS2P3, PMS2P5, PMVK, PNISR, PNKD, PNKP, PNN, PNO1, PNPLA2, PNPLA6, PNPLA8, PNPT1, PNRC1, POC1B, POC1B-GALNT4, POC5, POFUT3, POFUT4, POGK, POGLUT3, POLA1, POLA2, POLD1, POLD3,
POLD4, POLDIP2, POLDIP3, POLE, POLE3, POLE4, POLG, POLG2, POLK, POLR1B, POLR1C, POLR1F, POLR1G, POLR1H, POLR2A, POLR2B, POLR2C, POLR2D, POLR2E, POLR2H, POLR2I, POLR2J, POLR2J2, POLR2J3, POLR2J4,
POLR2L, POLR2M, POLR3A, POLR3B, POLR3C, POLR3D, POLR3E, POLR3F, POLR3G, POLR3H, POLR3K, POLRMT, POM121, POM121C, POM121L10P, POM121L1P, POM121L2, POM121L4P, POM121L8P, POM121L9P, POMGNT2, POMK, POMT1, POMT2, POMZP3,
PON2, POP1, POP4, POP5, POP7, POR, POT1, POTEB, POTEE, POU2F1, POU2F3, POU4F1, PPA2, PPAN, PPAN-P2RY11, PPARD, PPAT, PPCDC, PPCS, PPDPF, PPFIA3, PPIA, PPIAL4A, PPIAL4C, PPIAL4D,
PPIAL4E, PPIAL4F, PPIAL4G, PPIB, PPIE, PPIEL, PPIF, PPIL1, PPIL3, PPIL4, PPM1B, PPM1D, PPM1G, PPM1K, PPM1L, PPM1N, PPME1, PPOX, PPP1CA, PPP1CB, PPP1CC, PPP1R12A, PPP1R12B, PPP1R12C, PPP1R13L,
PPP1R14B, PPP1R15A, PPP1R15B, PPP1R2, PPP1R27, PPP1R35, PPP1R37, PPP1R3C, PPP1R42, PPP1R8, PPP1R9B, PPP2CB, PPP2R3C, PPP2R5A, PPP2R5E, PPP3CA, PPP3CA-DT, PPP3R1, PPP4C, PPP4R3A, PPP4R3B, PPP5C, PPP6C, PPP6R1, PPP6R3,
PPRC1, PPT1, PPWD1, PRADC1, PRAF2, PRAME, PRAMEF11, PRAMEF15, PRAMEF4, PRAMEF5, PRAMEF6, PRAMEF9, PRC1, PRCC, PRDM4, PRDX1, PRDX2, PRDX3, PRDX4, PRDX5, PREB, PRECSIT, PREPL, PRH1-PRR4, PRICKLE4,
PRIM1, PRKAB1, PRKAB2, PRKACA, PRKAG1, PRKAR1B, PRKCE, PRKCH, PRKCI, PRKDC, PRKRA, PRKRIP1, PRMT1, PRMT3, PRMT5, PRMT7, PRMT9, PROB1, PROM1, PRORP, PRORSD1P, PROSER3, PRP4K, PRPF18, PRPF19,
PRPF31, PRPF38B, PRPF4, PRPF40A, PRPF40B, PRPF6, PRPS1, PRPSAP1, PRR11, PRR12, PRR13, PRR14, PRR14L, PRR19, PRR20A, PRR20B, PRR20C, PRR20D, PRR20E, PRR7, PRRC2C, PRRG2, PRRT2, PRSS22, PRSS27,
PRSS30P, PRSS56, PRTG, PRXL2A, PRXL2B, PSCA, PSD, PSEN1, PSENEN, PSG2, PSG7, PSG8, PSG9, PSKH1, PSMA4, PSMA5, PSMA6, PSMB1, PSMB10, PSMB2, PSMB3, PSMB4, PSMB6, PSMB7, PSMC1,
PSMC2, PSMC3, PSMC3IP, PSMC4, PSMC5, PSMD1, PSMD10, PSMD11, PSMD12, PSMD14, PSMD2, PSMD3, PSMD4, PSMD5, PSMD6, PSMD7, PSMD8, PSMD9, PSME3, PSMF1, PSMG1, PSMG3, PSPH, PSTK, PTBP1,
PTBP3, PTCD1, PTCH1, PTDSS1, PTDSS2, PTEN, PTGDS, PTGES2, PTGES3, PTGR2, PTGS2, PTK2, PTK2B, PTK6, PTMA, PTMS, PTOV1, PTP4A1, PTPA, PTPMT1, PTPN1, PTPN11, PTPN12, PTPN18, PTPN23,
PTPN4, PTPN6, PTPRH, PTPRK, PTRH1, PTRH2, PTRHD1, PTTG1IP, PUF60, PUM1, PUM3, PURA, PURB, PURG, PUS1, PUS10, PUS7L, PUSL1, PVR, PVRIG, PWP1, PWWP2A, PXMP2, PXT1, PYCARD,
PYCR2, PYGM, PYGO2, PYM1, PYROXD1, QKI, QPCTL, QRICH1, QSOX1, QTGAL, QTRT1, QTRT2, R3HCC1, R3HCC1L, R3HDM1, RAB10, RAB11A, RAB11B, RAB18, RAB1B, RAB26, RAB2B, RAB30, RAB33B, RAB34,
RAB35, RAB3A, RAB3GAP2, RAB40B, RAB40C, RAB5A, RAB5B, RAB5C, RAB5IF, RAB6A, RAB7A, RAB8A, RABAC1, RABEP1, RABEPK, RABGEF1, RABGGTA, RABGGTB, RABIF, RABL2A, RABL2B, RABL3, RABL6, RACGAP1, RACK1,
RAD1, RAD17, RAD23A, RAD23B, RAD50, RAD51, RAD51AP1, RAD51C, RAD51D, RAD51L3-RFFL, RAD52, RAD54L, RAD9A, RAD9B, RAF1, RALBP1, RALGDS, RALY, RAMAC, RANBP1, RANBP2, RANBP3, RANBP9, RANGAP1, RANGRF,
RAPGEF1, RAPGEF6, RAPH1, RARA, RARB, RARS1, RASA2, RASA4, RASA4CP, RASGRP3, RASIP1, RAVER1, RBAK, RBAK-RBAKDN, RBBP4, RBBP5, RBBP7, RBBP8, RBBP8NL, RBKS, RBL1, RBL2, RBM10, RBM12, RBM12B,
RBM12B-AS1, RBM14, RBM14-RBM4, RBM15, RBM15B, RBM17, RBM19, RBM20, RBM22, RBM25, RBM26, RBM26-AS1, RBM28, RBM3, RBM34, RBM39, RBM4, RBM42, RBM43, RBM45, RBM48, RBM4B, RBM8A, RBMS1, RBMX
